# Asthma-Chronic Obstructive Pulmonary Disease Overlap Syndrome

Organism: Homo sapiens
Source: Rat Genome Database disease ontology annotations
Evidence codes: IAGP association of genotype and phenotype

Syndrome with clinical features of both ASTHMA and COPD. (MESH)

Genes annotated directly (2):
- CSMD1 (CUB and Sushi multiple domains 1): IAGP PMID:24876173
- SOX5 (SRY-box transcription factor 5): IAGP PMID:24876173

Identifier: DOID:9007595
Synonyms: Asthma-COPD Overlap Syndrome
Parent terms: is a chronic obstructive pulmonary disease
